hsa-miR-342-3p
Homo sapiens, Harmonizome dataset TargetScan Predicted Conserved microRNA Targets

Link: http://www.targetscan.org/cgi-bin/targetscan/vert_70/targetscan.cgi?mirg=hsa-miR-342-3p
Set type: microRNA
Association: target gene-microRNA associations predicted using conserved miRNA seed sequences
Measurement: association by computational motif search

Genes (284):
SOX6, TANC2, OSER1, DTNBP1, TXK, CASP2, METTL21A, KDM6B, ANKRD49, RPS6KA5, PDGFRA, EP300, KCNA4, FUT8, EDA, CACNA1C, PTPRN2, FXYD3, TTBK2, GXYLT1, MMS19, MRFAP1, ZBTB4, BTN2A1, ZYG11B,
SLC38A4, GLG1, ID4, PRIMA1, UQCC1, CA12, HSF5, PLPPR4, TCF15, SMIM10, PKDCC, CLLU1, UBE2D2, NOMO3, TIA1, GPHB5, UBN1, ZBTB5, NBEA, LAMC2, RPS6KA1, TASOR, SPAG9, BMPR2, DOK1,
MATN1, NEURL1B, NRP2, FOXQ1, USP13, GRID1, FBXO32, MAP3K20, YARS2, GFRA1, TFDP2, DNM3, ISY1-RAB43, ADRB1, RAB43, ARID1B, DDX50, KLF6, AP2M1, YPEL1, ZDHHC9, IKZF2, CTBP2, PSME3IP1, BCL2L1,
TSPAN3, ZHX3, MINK1, ABLIM2, LRRC57, IQSEC1, RICTOR, FHDC1, LDB3, LMX1A, RREB1, MTDH, HERC4, LRRC4, COL1A2, SYNPO2L, CPEB4, ETAA1, CDC42BPB, WBP1L, AK4, DDX3X, VSIG8, GSPT1, JCAD,
HOXB8, IPO5, UBE2L3, ELAVL2, PTPN14, CCL19, RMND5A, ZZZ3, MSI1, LGSN, CEBPG, FAM222A, MYLK3, RBM25, FAM53C, RASAL2, ZIC4, DGCR2, DDX25, ADGRG2, AAMP, EPN2, GOSR1, AFF1, ANK2,
SGMS2, ATXN1L, EDC3, PLAA, EEA1, BIRC6, UBXN7, TRIOBP, LRRC15, BIRC2, ZNF420, NSD1, SPOCK2, DACH1, AGFG1, PITPNM2, PGM2L1, PLK2, NRIP3, FBXO34, ATPAF1, ANKRD17, DMBX1, ZNF641, UBASH3B,
PFN2, GDA, TMEM233, CNNM2, DLGAP4, SEPTIN3, ZNF652, PYGB, SORL1, ZEB1, RASSF1, FLNC, CCDC184, SH2D4B, PTGER4, ZDHHC7, SAMD4A, POU3F1, EFNA5, LRP8, ANKRD52, JMJD1C, CNR1, PBX1, RNF144B,
MTMR6, RPRD1A, HNRNPUL2, PDE3B, APBA1, GJA1, CAVIN1, NDST1, LARP4, BSN, ARHGEF10L, GPR153, NCOA7, HYCC2, CCDC61, QKI, TMTC2, SV2A, FCGRT, CELF6, ACVR2B, POLR3G, ITGB8, PAX7, CD83,
LSAMP, SRSF3, CBX5, TMEM123, RAB6A, NEO1, MRFAP1L1, SERPINE1, ATAT1, ZNF280C, NUDT10, SLITRK4, FKTN, SETD7, RTL10, CSK, BEND4, RAD23B, GRIN2D, FRMD4A, FFAR4, MEX3A, CAMKK2, CCNT2, DCX,
KMT2A, SDC1, WASHC4, BHLHE41, GID8, FAM222B, CUX2, VEGFA, PPP3R1, IRF1, PLEKHA8, MAGIX, LNPK, ZFHX4, EHF, ZEB2, IFFO2, GOSR2, MBNL3, SP8, SLC5A3, KMT2D, PHF20, RAP2B, MXD4,
DNAJC6, STK40, FOSL2, DUSP16, STRN, PLEKHM3, BTBD7, APBB2, PCGF3, SEPTIN11, KCMF1, MIB1, CDK6, RUNX1T1, NR2C2, KLHL24, LIFR, INO80D, SHE, NPAS3, SEMA6A, METTL8, MCTP2, FBXO33, HIPK2,
SPRY3, MLLT6, SARM1, ITPRIPL2, SORBS1, OLFML2A, HIP1, ERC1, ZNRF3
